Organism: Homo sapiens
Source: GTRD 20.06 (part 3 of 9)
Method: at least one ChIP-seq meta-cluster of the factor in the promoter, -1000 to +100 bp from the transcription start site

Bound genes, continued:
CDC37L1, ATP6V1G2-DDX39B, PDCD6IP, COX19, FOXA3, ENSG00000280040, ENO1-AS1, LINS1, ENSG00000278915, ZNF284, AC005307.1, SPATA6L, KRT4, NSMAF, AMFR, AK4P5, AC008403.3, ASNSP1, LAMB1, RN7SL413P, LOC107986277, TSPAN31, SUMO2P15, SLC35F6, ETFRF1,
HCK, MIR642A, HSPA14, ZNF528, HSBP1, RN7SL774P, MAP4K4, ENSG00000248503, HK1, RPL7, LINC03009, RPL13AP20, PGDP1, DGKB, LINC01703, UBR1, SLFN12L, ACADS, SON, OR11A1, LINC02789, GOT2, CCNE1, TMEM147-AS1, AL359710.1,
TMEM237, CFTR, RPLP0P10, AL022100.2, R3HDM2-DT, ENSG00000260000, NEXN, WDR45, AC015574.1, MIR4540, DNAJB6, NORAD, AC087284.1, KLHL22, PELO, MAP4K5, AC079305.3, COMMD5P1, ENSG00000236807, AC005089.1, ENSG00000242163, TP63, PRRT2, AC092800.1, TMEM230,
LPGAT1-AS1, SAE1, ENSG00000264914, NEDD8, ENSG00000219565, OVOL2, MED23, ARFRP1, AC011374.1, CDC50B, ENSG00000232944, KLF18, BIVM, WWTR1, C1GALT1C1, EN2-DT, LOC124900228, KIF19, ENSG00000280400, AC079305.1, PHF19, SIRAL1, AC016405.2, CCT6B, ENSG00000225938,
PDZD9, DNPEP, MIR298, LRRC58, EEF1A1P23, MAP2K6, CSNK2B, RNU6-744P, PHOX2A, QKI, MYL3, TNFRSF8, VARS1, TET2, AC090607.5, ABCC4, LINC02851, TNFRSF13C, SLC4A11, ENSG00000275386, IFNAR2, HSD17B7, AC005225.2, GM2A, AC051619.7,
ENSG00000279322, UBAP2L, PRTN3, RPL3, CEMIP2, NCOR1, CSAG4, SMG5, CCDC7, NOVA2, WAS, ENSG00000255327, PYM1, ILRUN-AS1, CLDN15, IGKV4-1, HTR3D, EEF2K, ATRX, MMP12, SLC12A5, FCF1P3, MIR589, RCAN1, ZNF85,
SLITRK3, SCARNA18B, B4GALT1, MIR7155, SLC1A4, MFGE8, CRB2, ASB13, ENSG00000260537, BLOC1S2, MFF-DT, BUD23, AL138689.1, ENSG00000231802, ARID5A, AC084082.1, ENSG00000248101, CD86, YIPF1, ENSG00000270856, MIA, FOSL1, TMEM243, LOC388282, CARM1,
ERG28, RGS10, MOV10L1, SPOCK2, GRTP1, ENSG00000229989, ZNF587, CSPG4, CLN8, PSMD7-DT, PSTK, ATG16L2, ZGLP1, COQ6, PAK1IP1, LOC105370103, DUSP18, HILPDA-AS1, LOC154449, ETHE1, USP32, ZNF705A, RND2, PERP, AC068025.1,
NCR3LG1, ARK2N, AL450345.1, RBM34, RNU5D-1, TAF9B, TMBIM4, LOC100130612, MRPS18B, MRPS7, KAT5, COA8, ENSG00000279860, PRDX4, RN7SKP121, HSPA5, RNU6-1211P, GBX2, AC100778.3, EZH1, SLC15A1, NDUFA6, GFAP, KIF17, SACK1A-AS1,
ANAPC16, H2AZ2-DT, MASTL, ETNK1-DT, PTGER4, C1orf35, PBX4, TMSB4XP4, LINC00354, AC092720.1, ENSG00000283376, ENSG00000283467, LCN9, RUNX1T1, CROCCP3, ENSG00000237655, CAMK2A, CAPSL, LINC02122, INSC, RNA5SP283, ENSG00000233021, AC137630.3, POU5F1, ANKRD45,
AC090360.1, CFAP91, IFFO2, MIMS1, BZW1, ACYP1, VPS51, LARS1, AC066595.1, SEMA6A-AS2, NINJ2-AS1, NHERF2, LOC105372068, SLC39A4, H2AZ2, DNAAF2, CDK1, AL136964.1, CD200R1, TMEM203, ADAMTS15, LYPLAL1, DLGAP4-AS1, CTF1, ENSG00000224616,
PRAC2, MSMP, COA5, HLCS-AS1, CREB1, RLN3, ICAM1, CKS1B, ENSG00000213888, KRT18P43, SSH3, RNU6-7, DENND2B, CCM2, MIS18A, UBASH3B, ENSG00000253633, AC093904.1, LINC02420, LINC02541, RPS25P7, MAPK7, GALNT5, Z99774.1, AL162726.1,
KGD4, ENSG00000225701, PDIA4, ENSG00000244283, RFT1, ENSG00000206120, SEPTIN5, ENSG00000275395, CDK8, ENSG00000259060, AC105924.1, RPL34, ENSG00000237517, ZNF703, TTK, ENSG00000197182, GOLT1B, ENSG00000255422, DONSON, AC004543.1, ENSG00000176933, RNU1-38P, CENPU, ENSG00000224082, ZNF394,
PRH1, TG, ENSG00000216966, PRSS21, SOWAHB, EIF4BP2, PAFAH1B2, HNRNPLP1, ENSG00000219891, YPEL3-DT, AL161729.2, IGSF11, RPS13, E2F8, RPP21, ADO, FDX1, ANKRD19P, NEUROD2, MRPL57, ENSG00000262099, TSEN34, TNK2, ZNF586, ALMS1,
RAD21-AS1, AC004584.3, FGF22, SLC1A2, TNFRSF10C, PRR14L, THAP6, BSN-DT, AC079384.1, SLC35F1, TM4SF4, AC024619.2, ENSG00000270604, MRPS30-DT, RELT, REEP6, DPPA2, ENSG00000280265, LOC101927839, RAD18, AJ003147.1, FAM216A, MMRN2, AC106820.3, ANKMY1,
ENSG00000228620, RANBP6, ENSG00000227887, RRAGB, AC002375.1, ENSG00000268133, ENSG00000250330, AP001496.2, LINC01852, LINC02371, ENSG00000267036, RPL36A, ARSA, ENTPD8, UNG, KRTAP21-4P, CNOT2, REL-DT, AC073263.2, IGFBP7-AS1, TLL1, PCGF5, ORAI1, GRIA4, PPAN-P2RY11,
MYO1B, RN7SL505P, GABBR1, LINC01495, SNORA74D, ADGRG3, ENSG00000264057, FAM185A, CNKSR3, H2BC16P, CIMIP5, MIR124-2HG, TAF1B, MRPL41, HSPB6, BCO2, AL137027.1, AC125613.1, DNAH7, TOGARAM1, ENSG00000258983, RMP24P1, DELE1, TTI1, DCAKD,
MTND2P17, PDS5A, ENSG00000259788, RPS6KA2-IT1, LINC03100, SNORA26, DHRS3, ATP6V1E1, MIR3646, ENSG00000214145, LINC00571, MTFR1L, ZNF585A, RN7SL382P, AC010761.6, PARN, ADAMTS20, ALDOC, PAPPA-AS1, SUGCT, MOAP1, SLIRP-OT1, C21orf91, TMPRSS11BNL, VPS4A,
STX16-NPEPL1, ENSG00000255300, CALB2, ENSG00000273084, KCTD21, ENSG00000255003, HDLBP, MIR181A2, AC018521.2, MIR4312, GIN1, SH3PXD2A-AS1, COL23A1, ENSG00000243766, CYTH1, LINC01255, RTCA, COG7, AC211476.2, H3C1, RGS16, ENSG00000217078, ENSG00000271874, PDPR2P, ENSG00000228236,
SMIM14-DT, OSBPL5, ENSG00000242527, POU2F3, TYROBP, KIAA0753, ENSG00000268186, ZNF503, ENSG00000270136, LRRC25, CORO1C, HNF1A, ENSG00000233695, UNC93B1, RASSF2, CEP44, PTHLH, TNPO1, ENSG00000232874, LAG3, AF212831.1, CXorf58, PRKCQ-AS1, ZFPL1, GOLGA2P5,
ENSG00000223505, AL513523.3, TNS3, SMIM10L1, ENSG00000253271, MIR606, SAP30L, SSTR5, RNY4P18, PIP4K2B, ENSG00000274874, AURKAIP1, SLC25A21, RPL7P25, GOT1-DT, KCNJ10, PIGX, ENSG00000282097, VGLL4, VAMP3, SURF2, ENSG00000253577, RMDN2, ENSG00000272250, ENSG00000270218,
ENSG00000258352, KMT5AP2, TTC23L, TRBC2, RABL3, MPC2, MKLN1, TULP2, MGAT5, EIF4A1P7, AC005606.2, ITGA10, NQO1, ENSG00000276805, KLHL7, ENSG00000255568, PTRH2, AP001189.4, KTN1-AS1, KPNA5, PRPSAP2, ENSG00000267287, DNLZ, ENSG00000224786, AL807757.2,
IL6-AS1, MROH6, KBTBD11-OT1, TRIP6, MINDY2, AC104472.1, ADRM1, IL17RC, ENSG00000224093, LINC02026, VIL1, PLAU, KNL1, RIN2, GLT8D2, PPP2R3C, PROCA1, RN7SL524P, HSPB9, SLU7, ARMCX3, CNTD1, TAF1A-AS1, LOC102724929, NOL6,
ZNF143-AS1, SPACA5, VEPH1, FMN1, GPR12, XPO4, AOX1, ZDHHC21, ENSG00000235079, RPS28, AL359764.1, PRELID3A, RPL23AP5, AZI2, DHX33, DPYD-AS1, CREB3L3, ATP8B4, ENSG00000279886, RIC1, LAD1, DLG4, ACTR1B, HSPA2, RN7SKP169,
CCDC9, AL392086.1, RBFA, IQCF2, FAM184A, ENSG00000261235, RPP25L, MTMR11, ARHGAP28, ZNF700, MC5R, PPDPF, FPR2, COLQ, RN7SL294P, ENSG00000280351, ENSG00000251137, SORBS3, ZBTB10, GSK3B, ENSG00000279702, ENSG00000254687, RO60, ENSG00000267658, ENSG00000257800,
ENSG00000268804, KLHL26, USP10, ENSG00000250343, AC021231.1, ZNF516, LRRFIP1, TRIM29, AC087289.1, TMOD2, ENSG00000237978, AC008522.1, STAM2, ENSG00000233047, KRT16, PTGES3L, LONRF3, ENSG00000235369, ENSG00000260764, TPST2, SHISA2, ENSG00000237848, METTL14-DT, CALB1, RNU6-901P,
TMEM168, USHBP1, ITM2C, SDHC, SHB, AC040914.1, GPD1L, ENSG00000271022, AC233992.1, ENSG00000251455, DHX15, EIF3F, RPL7AP47, NLRP10, ENSG00000270084, ENSG00000283525, RN7SL300P, MAN2B1, RPS6KA2, MAIP1, TMEM260, CCNB2, CLTA, CCDC92B, PHGDH,
LMNTD2, MIR7702, DDX59-AS1, SMARCA5, ABT1, TESK2, DCAF10, ATF6, RB1CC1, RCHY1, AC018761.1, CELF3, RAD9B, PCED1B, RCOR2, ENSG00000253483, SPRY2, FBXO16, CYFIP2, RILPL1, ENSG00000248050, LINC00837, EIF3K, PITX3, ENSG00000277599,
ZNF506, LDLR, ENSG00000213060, UBA7, RNFT1-DT, UPP2, CCR5, DDX50, NKX6-3, RN7SL815P, ENSG00000267581, VCL, NEMP1, EMC7, BMS1P1, LSAMP, AC239799.1, RNVU1-4, ZNF717, FGF1, MELTF, NDUFAF6, H4C2, GPR137C, ENSG00000231978,
RPEL1, VPS41, KDM5D, ARHGEF2-AS1, ENSG00000233825, FLII, ENSG00000283023, CEP170B, LAMC1, BATF2, HPCAL1, AC008667.4, ILRUN, LOC105374235, ENSG00000230832, CAMKMT, IFITM5, C16orf86, SDR9C7, MINCR, SUGP2, OSER1, ENSG00000279628, PRPF39-DT, IQCK,
ACTMAP, GIT2, RPL21P122, RFNG, BAG3, PDE7B-AS1, CAND1, ENSG00000248015, SDHB, ZFHX2, PEDS1, MTMR12, KLHDC7A, RAB5IF, ZNF112, ENSG00000276302, ENSG00000230695, ATXN7L1, AC093010.2, HGD, CCNG2, AL445685.1, AC090739.1, ENSG00000279933, AC099676.1,
GBF1, TAGLN, GLIPR1L2, DENND6A, ENSG00000267952, PDLIM3, SLC25A16, YWHAE, PIGU, RNU5E-1, FAAP20, ENSG00000200304, AC104506.1, ANKRD52, OR5L2, BEX1, MPHOSPH8, IFI27L2, RNU6-975P, FGFBP2, TRAP1, PSMD7, EIF2AK3-DT, IRF9, ENSG00000258128,
FAR2P3, CELF4, SDC2, PLEKHA3, ZNF205, ZNF804A, VWDE, FRRS1, ENSG00000276609, NCKIPSD, RIMKLB, ENSG00000280190, SLC27A6, ABHD5, AL133406.3, ENSG00000224911, FAM13A, ENSG00000226239, USP5, SPECC1L, GATA3-AS1, TATDN1, REXO1, STIM2-AS1, MIR4323,
LOC105374901, BAIAP2, DOCK11, IER3IP1, RNU6ATAC40P, LOC105369515, ENSG00000267278, GRASLND, PBLD, ENSG00000263934, VTRNA2-1, GAD1, ATP5F1D, ZNF45, SCAT8, AC087280.2, LINC01800, NBPF12, ENSG00000283299, AC007637.1, CLPB, ENSG00000272619, LINC03008, LZIC, RTL8A,
NSMCE3, SRPK2, MIR1289-1, TLK2, RFFL, GATC, AP000892.1, OLFML2B, AL132655.2, TCEANC2, ENSG00000259843, AC010719.1, RNU6-1039P, ENSG00000254730, F2, ENSG00000242687, PLEKHG5, ENSG00000258999, RAB30, FAM151B-DT, MYH10, ENSG00000169084, EGR3, BTN3A2, NBPF19,
NEAT1, C11orf86, ENSG00000225741, SP1, MSR1, ZNF252P-AS1, WASHC2C, LINC03048, ALKBH5, LOC124900457, CD1D, IL5RA, AL356961.1, GTF3C1, RPS27AP8, LINC02361, KCNB1, GALNTL6, CLPP, FANCA, NAPB, SLC9A4, MAPRE2, AP1M1, TBX15,
EGFLAM-AS1, FAM117B, TIMCC, AC069234.4, LINC01844, TUBB2B, NXPH4, ZNF35, CYB5R4, PSTPIP1, TUBA3FP, USP13, PCGF1, ENSG00000229840, AC018766.1, SSMEM1, AL596087.3, ASCC3, SYNRG, RNU6-927P, POP5, PRPF31, ENSG00000267484, ELP5, RMND5B,
BCL2A1, ENSG00000225142, CDC42SE1, NCOA7-AS1, UXS1, RHOA, YIPF3, LINC02412, ZIC5, KHDRBS3, AL442125.1, KCNK12, CELF1, ENSG00000230290, TSR2, GYPA, IGLL5, LINC02642, H4C16, EFHC1, DEPDC1, NME9, MPP1, HENMT1, RNU6-548P,
ZNF664, KCNAB1, PPP1R35, ENSG00000271414, CDH16, ZNF502, NEURL2, ENSG00000226986, ENSG00000225264, ENSG00000258569, DBT, AP001269.4, PLVAP, CEP43, MIR96, BAG4, CCDC28B, LOC124902769, DNASE1, CLIC4, EFCAB12, SLC17A8, ENSG00000257341, EOLA1-DT, ZNF214,
GHRHR, LOC105375523, LBH, BICD1-AS1, ENSG00000278952, AL080276.2, ST3GAL3, TMEM107, LINC00665, NDFIP2, SCAMP3, AMMECR1, AC099343.2, KHK, ENSG00000253228, ENSG00000240677, ENSG00000269107, EHD2, MAP3K3, GNA15, SIK2, CYP3A5, SRGAP2C, SENP2, SH3GL1,
SNRNP25, PRNP, CASP3, SEMA3F, BYSL, ENSG00000279821, C11orf65, TRIM36, RNU7-192P, ENSG00000182057, ABLIM3, STAT3, FN3K, DLX2, RBM4, OCEL1, ENSG00000249920, ELP1, CELF5, AC108134.2, ZNF436, ELMO1, SCFD1, ENSG00000237637, LINC00898,
RHBDF1, SFXN5, SDCBP, AC007448.3, TP73, MYBPC1, ZNF384, AGK-DT, ENSG00000213946, AC064801.1, SKIC8, RN7SKP248, ENSG00000271071, MIR124-1HG, RNU6-270P, ENSG00000202360, ELF1, PYGO1, LRRC28, PHYHIPL, AL138831.1, IGF2BP3, CTRC, FNDC4, NCOA3,
CEP170, ENSG00000225642, FBLN2, ENSG00000228043, CDKN2B, ENSG00000250654, ZNF702P, RNVU1-21, MEX3C, RN7SL89P, SLC7A10, ENSG00000230474, TOR3A, RPL36AP51, ENSG00000250264, FAM47E-STBD1, MSANTD2, ENSG00000255050, DEUP1, AC053503.5, NCF2, ENSG00000223488, TAF5, TNFRSF9, ENSG00000270259,
ZBTB40, FIBP, MIF, PHLDB3, LOX, ENSG00000257139, LINC00886, MT2A, RNF5, CHROMR, SNRK, CLCC1, RNA5SP184, RBMS3, LIMK1, TPH2, ENSG00000267319, TTC19, LINC01305, ENSG00000243495, ARHGEF11, CREG1, H4C5, PBX3, TRMT10C,
FBXO24, AC243571.2, SERPINE2, ENSG00000272752, FAM13B, ENSG00000280028, ITPR3, ENSG00000256982, CSTF3, RUNDC3B, PFN1, ZNF397, SPIN2B, ENSG00000249262, CAMLG, RNU6-4P, ADPRHL1, KBTBD8, PDZK1IP1, AL031600.3, CRIPT, DARS1-AS1, DOHH, ENSG00000231154, PIP5K1B,
SPINK4, SNORD24, LINC02518, ENSG00000227710, ENSG00000234142, RNU6-1240P, TAFA2, UHRF1, MYO1A, ENSG00000215158, AL157871.2, TEKT2, TMEM253, MSANTD4, CDC20-DT, CFAP43, ATOX1, OSGEPL1, ENSG00000250244, TMED1, ENSG00000233720, KIF22, AK4, NAXEP1, CXCR4,
AP000692.2, TBC1D10A, PARM1, ALDH3B2, GTF2E1, AP003476.1, TMX4, ENSG00000279469, ENSG00000223403, EFS, PCBP3, ENSG00000283679, TRIB2, LOC124902629, SLC25A48-AS1, PTP4A1, LOC101927845, RPL34-DT, ENSG00000245694, ENSG00000225413, RNF41, MTUS2, ENSG00000267594, GCATP1, LINC02363,
SERPINB6, CECR2, NAT9, CNTNAP5, PSMD3, AC114488.3, FLNB, PHC3, SYCP1, B9D1, FAM178B, STARD5, SFSWAP, BIRC6, ENSG00000275359, DERL2, ENSG00000260475, GRM7, AC009509.2, ROCK1, PLS1, TRAPPC2B, ACRBP, ENSG00000273025, CDH10,
ACVR1, TP53RK, DNAAF10, ENDOV, MYCL-AS1, CHIAP2, ZNF773, TRIO, AP5S1, KRI1, ELOC, AC008440.3, ENSG00000227432, MCEE, ZBTB39, TMEM154, CELF6, RNA5SP185, AFAP1, ENPP5, LOC124902860, CNR2, EMILIN2, ANKRD13C-DT, ID3,
GTF2A2, DPYSL5, ASAH2, ARL6IP1, OSBPL9, PALM2, TAF10, TUBAP11, ENSG00000259637, ENSG00000205622, ENSG00000244560, LOC124900493, RNU1-6P, TBC1D8, PRRX1, ENSG00000253348, DCAF8, CTNNBIP1, ACTL8, SMARCA4, AC026471.4, AC112220.2, ENSG00000258741, FAM120C, CCDC142,
DCAF6, CHRNB1, KISS1R, PRKRA, ENSG00000250344, LINC02870, JAK2, NIT1, ENSG00000277496, FUNDC2, ZNF551, MIR1250, PPIAP30, ENSG00000279344, CEBPE, AFF1, SMCR8, ENSG00000237555, SNAI1, MAGOH-DT, LONRF2, VWC2L, WWC1, MGAT4A, RYR2,
TIGIT, SLC2A7, HEXD, AC104564.2, LRGUK, RNU6-566P, AVIL, RNF225, ZZEF1, ENSG00000260641, LATS2, SULT1C2, NDRG3, DOK4, RBKS, SPINK6, AC104534.1, ARHGEF16, ENSG00000263312, OSTF1, ENSG00000258565, ENSG00000277502, ATP6V0D1-DT, TMEM138, HSD52,
ENSG00000261800, PMPCA, PLAAT5, ZNF675, SLC17A7, ENSG00000213247, LINC01770, SYF2, CNTNAP4, ENSG00000220804, MINDY2-DT, C11orf52, PALS2, ENSG00000253817, MIR3929, ENSG00000278822, ATPAF1, TSG101, MS4A7, AIP, CHKA, SCAMP1, ENSG00000237746, EIF3H, BEND7,
ASCC1, DLG5, SDHAP1, RPL26P31, PLCG1-AS1, ENSG00000223473, NECTIN2, AC090948.2, ENSG00000257512, BRAF, AC119396.1, ARHGAP17, DPH1, PDXDC1, DIPK2A, LOC101927702, ENSG00000225138, RPS27AP19, UCHL1-DT, ENSG00000255045, IGHJ2, MNT, EMX1, SHFL, FANCI,
NBPF3, ZNF37A, TEAD2, AKAP13, ENSG00000239944, RANBP3-DT, MYH9, ENSG00000234283, TBC1D20, CUX1, RNF215, OST4, LOC124900350, CCDC146, ENSG00000277542, ACER2, CDCA4, CDAN1, ZNF271P, STK4, AC118344.1, TRBV29-1, AC245884.9, H2AC20, AP003717.1,
HS3ST3A1, PCAT2, SDK1-AS1, NSA2, RAD54B, PARVG, IVNS1ABP, WARS1, ENSG00000243491, MRPL55, VDR, PAXBP1-AS1, UCKL1, ENSG00000229723, DUSP19, CAPRIN2, ZNF252P, IFT46, FHIP1B, LOC105379327, TMEM192, EIF1AY, PLEKHO2, KLF2, LOC105376060,
ACTG1P24, AC019349.1, NACC1, MLXIPL, LOC107986163, BBOF1, ENSG00000241947, CCNY, ENSG00000276185, SLC46A2, STAG3, ARHGEF28, RARG, ENSG00000283515, AC008687.2, AC010761.5, TEAD3, PCIF1, STK33, MIR520D, ZBTB44-DT, ENSG00000248278, ENSG00000279977, ANKMY2, EEF1A1P14,
PDE9A, VWA7, MTAP, FANCE, ANGEL1, SYNJ2-IT1, FAM228B, CISD1, ZMIZ2, TOMM70, RAB27A, TMPOP2, AC092810.3, LUC7L3, SCN2A, OVOS2P, PLEKHD1, H3P34, RNU1-2, DHRS4L2, SNORD58B, SGTB, ACAT2, LINC01694, AC131254.2,
RPGR, AC011445.1, VPS37D, SLC25A35, DLST, SV2C, SNORD6, SEC11A, SNHG17, RNF115, A1CF, ENSG00000232815, RNF113A, ENSG00000265118, UBE3C, AMD1, SGSM1, RNF169, BRD2, LOC124901355, RNA5SP78, ETV6, OVCA2, FAM43A, SPEG,
BAMBI, TPRG1-AS2, C17orf100, ENSG00000279689, HDAC10, MIR616, SH3RF1, NME1-NME2, RTN1, CNTN2, MT-TR, PPM1M, MYO6, POLR3E, AL731577.2, PTBP2, AL136298.1, CCR9, NDNF, SENP1, PLPP4, ENSG00000279332, IPO11, ENSG00000280160, ZNF641,
NOLC1, DCHS2, RNF135, SYP, ENTPD3, AC034229.2, ENSG00000254131, ARHGEF10L, LINC01888, ENSG00000230992, ENSG00000267653, RNA5SP362, ENSG00000283179, AC020658.2, TGFB1I1, ZNF224, PNMA1, PNMA8C, AL133410.1, MIR6880, MIR3160-2, ENSG00000223745, CLEC4D, FAM76B, CRCP,
RNU6-874P, SPON2, LINC02104, MIXL1, AL035420.1, SLC9A3, MIR626, AGBL5-AS1, ENSG00000256030, RSRP1, RPS5P5, PLEK2, MIR378A, CDH2, SNORD13, APOBEC2, ENSG00000280161, FAM133A, AL157888.1, SIX6, SLC35B2, CCDC83, THOC6, GRIK3, WDR87,
PDK1, ANKHD1-EIF4EBP3, CREB3L2, ENSG00000253234, PHTF2, ENSG00000253784, ZG16B, PNLIPRP1, MMP23B, IL4I1, ELAPOR1, ZNF25, ENSG00000159247, DTD1, RPAP1, RNF103, MIR3681HG, AMIGO3, C7, ENSG00000257228, ENSG00000255517, LIPE, ENSG00000219926, RNU7-42P, ENSG00000231027,
INO80, ZNF607, NUCKS1P1, CHRM3, LOC105377543, ENSG00000252408, PIK3R1, RNU6-1121P, ZFAND6, MRAS, SNORA51, LINC02755, GDF7, ZFYVE28, ACY1, PARP9, GALNT1, MIR212, GRIP2, PPFIA1, EBPL, GRHL1, HIF3A, BORA, FMC1-LUC7L2,
PRSS56, ENSG00000226912, METTL23, SMOC1, AC012676.3, ENSG00000197258, H3P13, GPC1, ART5, ENSG00000268510, AC103987.2, SNRPA1-DT, C8orf58, PPP1R8, ENSG00000253603, CSF2RA, TSNAX-DT, ENSG00000279858, ENSG00000242925, NEFL, NR4A1, NCBP2, ZYG11B, DUSP2, SLC12A4,
MTX1, BAX, UBE2QL1, ZSWIM2, NDUFA2, DOK2, GASK1B, RIMKLA, ENSG00000255864, STXBP3, ENSG00000205464, ZNF425, AC109322.1, RNU5E-7P, AC105275.2, NPPA, PRRC2A, SNX20, SESN1, EMD, ENSG00000173810, LINC01586, RETREG1, ENSG00000273189, EXTL1,
MRPL51, SCGB1A1, AP000432.1, ENSG00000279528, AP003043.1, A2ML1, AC008667.1, COL6A2, CKAP2-DT, PPM1D, SKOR1, UPRT, CBX1, AC090617.1, BEX4, EFR3B, LOC101927798, ENSG00000279609, TMPRSS12, ZNF511-PRAP1, HEMGN, ENSG00000260572, PTGES3, ATF6-DT, ENSG00000239500,
KIF9, RPS7P9, ENSG00000267110, COX8A, PRELID2, WDR74, LINC02532, ENSG00000244479, RNU6-232P, AC129510.1, SLC16A10, USP17L24, KCNK17, CCDC194, ENSG00000277986, LINC01671, SIVA1, GYS1, GPN1, ZNF442, SYNM, AP003396.3, P2RX5, AC027279.2, AC044839.2,
AC004542.1, BOC, PDE6G, ENSG00000271779, PCDH10, LOC124900637, NEURL3, NT5DC1, VEZTP1, AC002472.1, ENSG00000279243, SESN3, TBC1D13, TRGV11, SLC16A2, ENSG00000266527, LINC03107, AC026688.2, TMC5-AS1, KRTAP10-7, GLMP, ZNF708, ACCS, RHEB, ENSG00000124593,
AC091271.1, NR3C2, ARHGEF2, SMC5, MRM1, SNORD45C, KCNMB2, AC078795.2, DIPK1A, CAPN15, ANKH, PDE8A, RPS10P30, BAG1, H2AJ, SNHG29, FAM227A, ITIH4, RN7SL468P, CAPN10-DT, ENSG00000248347, ENSG00000283528, EPOR, ENSG00000254441, MIR659,
RETNLB, STRIP2, MDS2, AC011731.1, ENSG00000280233, ASB7, FOSB, CDC123, WDR4, AC009292.2, EI24P6, SDF2L1, ENSG00000274086, TBX1, FAM174A-DT, ENSG00000248537, PITRM1, CBX6, AL133215.3, ENSG00000228776, ATXN3, CUL4B, RPL7AP66, AC021594.2, ANKRD16,
ENSG00000241462, ERN2, HOXD3, SYCE3, HDGFL2, LOC124900229, ADAM12, ZNF581, TAS1R1, GAK, ENSG00000228288, RPL17-C18orf32, USH1G, PPP2R5C, DDR2, FGF23, SIRLNT, ENSG00000268742, PLD6, SNF8, ABCB9, NFASC, BICRAL, AC000035.1, GON7,
MYG1-AS1, SEC13, ITIH1, AC073896.5, HDDC2, ABI2, ZNF32, ENSG00000234177, RPL7A, ATL2, SNORA32, ZNF829, ANAPC15P2, DARS1, KRTAP12-1, FZD5, ENSG00000258503, MIR1265, INKA2, CD22, SNRPB, INTS6-AS1, ACKR3, AC112484.1, CDH17,
PRR11, FAM174B, KIF15, DENND5B, GRIA2, COPS8-DT, ENSG00000257956, MAFB, PPP1R9B, GRIPAP1, ZNF84-DT, SGO2, STT3A, RRM2, CYB5R2, SFXN2, FOXB1, AC005695.3, HSD3BP2, C1QL4, ZNF213-AS1, AC244034.2, GATA3, ZNF204P, ISG20,
UBE2I, LARP4B-DT, NOMO3, CTSC, NRL, NUDT1, ARAP3, SPMIP6, ERCC6L2-AS1, PHACTR2P1, ENSG00000224535, TSC22D3, IMMP2L, AC012307.1, XPO1, MIR944, RAB4A, ENSG00000188185, TWF1, H2AC12, PTGES2-DT, LYPD6B, EIF2A, STAT1, TMEM40,
ENSG00000263958, MRPL28, TECPR2, PARK7, TMED5, SPATA20, DNAJC19, ENSG00000275515, MIR7843, VSNL1, ENSG00000267268, PLEKHM1, PHYHIP, ASB2, ITPKB-IT1, AC011369.1, CCNYL2, ENSG00000253133, MIR1283-2, MYO5B, MID2, ENSG00000272562, ZBTB18, ZNF200, LINC02213,
AC044849.1, CDC16, FUT9, AL592071.1, SLC44A3, RABGEF1P2, TRGV1, NT5DC4, AL583722.2, ARHGAP31-AS1, CXCR3, ENSG00000227438, RNU5A-1, RNASEH2C, RNU6-863P, CHUK, ARHGEF19, RDX, FRYL, KCNG1, DCTN4, Z99572.1, MAP4K1-AS1, SMPD3, ENSG00000271616,
TAFA5, TOP2A, CRYBG1, RPL32P1, ENSG00000273297, AL020994.3, FLJ13224, NUP210L, OR10J1, WDR64, WBP1, FCSK, ZNF768, AP002360.2, CATSPER1, LOC105375743, TARDBP, ZNF354C, ENSG00000225446, ACHE, HILPDA, CATSPERT, RNF122, CRNN, AC245100.6,
TMEM179B, COX18, ENSG00000279257, MEX3D, IGLVI-68, FSTL5, STAG1-DT, SIX5, AL449266.1, HSPA13, CLPTM1, OR2A12, PAFAH1B2P2, WDR48, SOBP, WFS1, TNNI1, AC107294.3, DAGLA, AJ003147.2, ABCC6, TNIK, ENSG00000280086, NDUFA8, FAM169A,
SH3YL1, AC079766.1, AC091133.1, MAGI2-AS3, AC008592.2, ENSG00000278144, ENSG00000234076, AC008870.1, HS6ST2-AS1, TRIM13, OLR1, B3GALT2, LINC02569, H2AC14, RRP1B, SNHG31, PHLPP1, RBM33-DT, AC006037.1, MYADM, INTS8, C2CD2L, GREB1, EP400, NFKB1,
ENSG00000279476, ENC1, CDC42EP5, ASH2LP3, MAP2K4, HEATR1, ENSG00000258017, LONP2, RNPEPL1, SYDE1, GUCY1A2, AL160291.1, ENSG00000217488, TTC12-DT, CIITA, WDR27, HS6ST1, CSNK1E, UACA, AL034374.1, ENSG00000259513, LOC124903435, STMP1, COX6CP15, MORN2,
AF129075.2, SOX17, AL589990.1, ENSG00000235113, ENSG00000255921, PRIM2, ARL17B, AL596094.1, EFNA2, NT5C2, TIGD7, CLN5, PMEPA1, TMPRSS11GP, ENSG00000237945, LOC124903667, EXOSC4, FBXO32, CCDC12, UBE2V1P4, ENSG00000251011, UBE2W, ENSG00000226659, ARL6, GRAMD1B,
HEXIM2, NHLRC4, TTYH1, LCMT2, LOC124904974, MIR549A, METTL18, EVI2B, USP46-DT, ENSG00000250966, RN7SL760P, AL031665.2, DNAAF3, PRSS57, TMEM38A, CYRIA, ENSG00000273066, SCYL3, BAK1, ENSG00000196826, LOC105374042, AL357033.3, ACBD7, RNU6-304P, CABP1-DT,
COL27A1, ZNF195, ZYG11A, DRC12, GRK2, PHAX, SYPL1P2, NLRX1, BACH1-IT3, PARD6G, ENSG00000272865, WSB1, ZNF227, PYCR3, KIF3C, LPIN2, PECAM1, NSUN2, RPL4, NR1H2, AP000879.2, RALBP1, PHACTR2, NECTIN3, MCL1,
KCNJ9, ZFPM1-AS1, RNU6-9, SMC6, KRT87P, ATXN7, MIR3686, RET, RN7SL73P, AC100791.2, RSBN1L, RAB5C, ATAD2B, SRSF11, PRELID3BP5, VPS26C, ZNF564, FDPS, AC011468.5, HNRNPK, MIR6855, BRI3, KIRREL2, RPL27, CSRNP2,
CDKL1, ATP2A2, NR2C1, CRYGC, CARHSP1-DT, ARHGAP5, CPEB2, MIIP, PIAS1, PITX1-AS1, EIF2B3, AC073530.1, C20orf96, LINC03011, DNPH1, SLC38A9, TLDC2, DAAM1, UBE2T, ACSS1, DIP2C, POLD4, NRXN3, ZCCHC10, AL451007.2,
SLC25A12, SAAL1, AC009403.2, LRRC24, ENSG00000259669, VAC14, NSMCE1, VTRNA1-2, C12orf60, GEMIN2, MIR1224, LINC00867, PDCD6IPP1, HMGN1P23, AC115989.1, HSPB7, LINC01559, AC108142.1, NFIX, AC025465.4, SMG7, TMC4, MSRB1, ATG4C, LLPH-DT,
ENSG00000224897, CIART, FAM3A, MTIF3, CDK11A, CAPNS1, ZCCHC24, ENSG00000231031, ABHD16A, ENSG00000248569, PIWIL2, TMEM68, ENSG00000279221, USP41P, LINC02166, SLC26A9, ENSG00000278736, CCDC169-SOHLH2, TMC1, BMAL1, DNAAF3-AS1, CNPY4, ZNF805, RNU6-944P, RNU6-1160P,
FASTKD5, NEDD9, FAM241A, DCLRE1A, ABHD2, TMCO2, AL392048.1, CASTOR2, MAPK11, FAM81A, PIK3AP1, RHOJ, SP140, SPINT1-AS1, ENSG00000268750, TMEM92, EEF1AKMT3, CDR2-DT, NINJ1, C9orf47, C20orf203, ENSG00000254610, NOL4L, STX7, SLCO3A1,
RNA5SP252, CPLANE2, HOMER2, ZBTB43, SLC29A4, SLC26A8, DMC1, BAD, SLC39A8, PTENP1, TXNRD3, CLEC7A, FSD1L, CYP2C18, MTRFR, RN7SKP46, AL109811.2, SNRNP200, DCBLD1, WASHC3, LOC196469, SGK2, AC084018.2, SLC25A37, ANKRD39,
HELZ, USP30, RHBDL1, AC005899.8, RNMT, NDFIP1, ENSG00000249669, MYO1E, VEGFD, TAS2R18P, HCST, AC096947.1, NOS1, PRSS33, RNA5SP490, MIR3193, THUMPD1, MIR4521, ENSG00000236248, BHLHE22, AKT2, GPD1, ENSG00000242073, AC091564.6, DAZAP2,
CCN3, MAP3K6, HMGB1, PNPT1, RDH14, RABEP2, MYH11, SIPA1L3, LINC02714, IL23R, AC010327.5, NGDN, LOC100287430, EEF1G, MAP1S, APOBR, RLIG1, LINC01690, ENSG00000176124, ENSG00000265750, SLC35E2B, ZNF436-AS1, CETN2, TBCCD1, ENSG00000229664,
AL121906.1, AC034187.1, SMIM45, ERICH6B, SH3GLB2, AC005606.1, MIR486-2, AC009118.2, RFC1, AC083806.3, ENSG00000262420, NOX5, HSD11B1-AS1, DBI, SLC38A6, MRPS21P7, DIS3L-AS1, LRP5L, WASH3P, LOC105372209, STXBP4, ANKRD9, LINC00347, GRIK5, PRPF19,
IRAK1BP1, ENSG00000267740, DDX20P1, UNCX, NLRC4, MLLT10P2, LOC124902727, B3GLCT, EHD4, ENSG00000278013, RAC3, TSN, MPHOSPH6, SNHG33, AL365258.1, ALDH9A1, GAPDHP16, NRG4, ENSG00000241532, GMDS-DT, AFG2A, CRIP1, ZMYM3, TRAV8-3, HCN2,
CDS2, ENSG00000218976, ANKRD20A3P, ENAH, SENP6, LINC02175, GLIDR, ZNF417, ITIH5, HLTF, ARID2, AP005329.3, LRRIQ1, ENSG00000228791, ENSG00000230284, MRPL38, TCEA1, TMEM39A, FKBP1B, ZSCAN16-AS1, SAFB, ALDH1L1, RN7SL738P, CALY, ENSG00000253981,
SLC30A5, AC008808.2, THNSL2, ANKRD63, HIST1H3B, RRAS, ENSG00000259664, AL031056.2, ASXL2, LINC02762, PHPT1, MIR4258, LUZP2, RNU6-610P, LY6K, HEATR6, H4C4, ENSG00000249372, NTAQ1, ENSG00000230212, AC005486.1, AC078802.1, PHYH, ENSG00000254860, ZNF546,
ENSG00000283010, AC083843.3, AC104662.2, ZNF37BP, PLEKHF1, SLC35G2, RNA5SP92, PABPC5, MAPKBP1, HINFP, BIRC7, LINC00528, MIR6782, ZNF780A, LOC101928557, ENSG00000283445, PCNA, ENSG00000241143, AIG1P1, SAMD7, CEP350, KLK10, CRACR2A, DRAP1, C16orf95,
ZNF562, SRARP, ENSG00000233703, ENSG00000214546, H2BC11, ENSG00000272657, AKR1B1, TSPAN13, HK2, DCAF11, MRPS5, DIPK2B, ALCAM, RPL21P34, UBR3, HTATSF1, SDR42E1P2, KCNQ5, ODAD1, PYURF, PAPOLA, TBL1XR1, CRYBG3, ZNF383, SYT12,
RPS8P1, LSM7, ENSG00000225442, PTPRM, RN7SKP110, AL359915.1, LINC00656, DPP9, GOSR1, MAPK1, ENSG00000235586, PPARG, ITGA8, MIR3189, CHRNA3, DSCAML1, RTRAF, RN7SL34P, DISP1, HSPA6, AC106791.2, MAP3K8, ENSG00000266950, JARID2, FZD3,
RAB11FIP5, STXBP5L, RNVU1-18, MAML3, C1QTNF1, ENSG00000231531, ZNF253, ENSG00000280198, XYLT1, LOC105370670, RNA5SP493, ZKSCAN2-DT, SLC66A2, ZDHHC4, SNAP47, TSC22D1, ENSG00000230061, PRICKLE3, AC005920.3, MSANTD1, TCN2, MTCP1, RNF146, TMEM205, AC022511.1,
UBE2Q1-AS1, ANKFY1, ZNF585B, AL161421.1, PPP1CA, GPR148, MRGBP, ENSG00000257254, DPY19L2, PIK3CG, ARPP21, RN7SL531P, STXBP2, IL9R, ZNF460, TDH, ATP5MJ, ZNF48, Z82244.2, SNORA16A, CNGA3, RTN4RL1, EXT1, ENSG00000269181, FBXL3,
TEKTIP1, SLC2A13, NT5C3A, KCTD13, SPACA6, PRKCH, VANGL2, GNAO1, GARIN3, PPP1R21, ADRA1D, MESD, PARP10, LOC105374796, CHMP4A, ARHGAP22, PDLIM5, SEC1P, RNU6-223P, RASGRP4, METAP2, NANOS3, RAB4B, TRIM37, CEACAM19,
ERLEC1, ATP6V1B1, MYO1D, ABCA8, MAP4K3, RNU1-19P, ATP7A, ENSG00000278986, AC009803.2, OAS1, ENSG00000232855, TSPAN19, ENSG00000249743, COPS7A, RBM14-RBM4, TMEM150B, TPGS1, AC009318.4, FYB1, WWP1, VDAC1, PLBD1, PRDM16, PHETA1, COL3A1,
ZNF514, SCAMP4, RN7SL41P, MBP, MTMR9, DPEP1, POLA1, RNF150, SLC22A14, FBXO36, GPN3, SPATA2, ZNF460-AS1, HMCN1, MORN5, PDE3A, RPRD2, PELP1, LINC00862, TOP1, CES2, BIN3, LOC124900552, TOGARAM2, CROCC,
RNU6-810P, DHRS1, SIAE, RASGRP1, OLFM3, SOFU1, GOLT1A, QSOX1, RAB8B, AC009133.3, AIMP1, AC015987.1, ENSG00000261094, C3orf49, AC108693.2, ENSG00000264315, NAA20, UBE2M, AC017104.3, LINC01780, LINC00680, FAN1, ENSG00000270893, MRPS9, AC018511.1,
AC012507.3, TESK1, PIGZ, NUDT18, AC002128.2, PLCH1, SAT2, RAB12, DPP4, AC008703.1, DNAJC24, ENSG00000263013, AL512604.3, MIR211, LNPEP, ENSG00000261553, ENSG00000204399, TMPRSS3, AC011500.3, CEACAM16, INPP4A, ENSG00000279590, USP15, KANSL1-AS1, RPL7L1P16,
ENSG00000186493, PLCL2, RNU6-929P, AL359258.2, SNORA60, LAMA5, RPL12P12, DDX41, NFRKB, HK3, LRRC8D, ENSG00000253257, TINAG, CST5, STUB1-DT, ENSG00000266441, ENSG00000261242, ENSG00000283189, SEPTIN7P9, HAUS2, AL596442.2, STON2, COX5A, HEATR5B, HRGP2,
SENP5, PCDH15, BANF1, THAP4, TGFBR1, ENSG00000242675, ZNF236-DT, TM9SF4, STAG3L5P, BSND, ENSG00000259250, AC147651.3, AGL, COLEC11, LSM5, SNHG18, AC099066.1, ENSG00000278408, LOC403312, SSH1, HOXA10, WNT1, DDX39B-AS1, AL360270.1, HECW1,
PPARD, RTL9, AL160006.1, SNORA37, AF127936.1, NANP, CALCOCO1, MIR4420, ACOX2, SREK1IP1, ARAP1, YIPF7, PDK3, CHPF, LGALSL, LINC02772, MIR1295B, TRMT13, IL12B, TSPAN4, NSD2, TPM2, AL117332.1, WFIKKN2, VPS13B-DT,
ENSG00000188850, FOSL2, BTN2A3P, FBXO34, SUOX, TNRC18, MIR3142HG, EFCAB6, ATPSCKMT, RAB11FIP3, C4BPB, CCDC30, AKAP1, ENSG00000235084, U2SURP-AS1, UNC45A, AC018809.1, MAL2, KCNK9, NPDC1, REEP2, TRAJ3, AC083836.1, PCDHB14, TPRG1,
MT-TH, ATF3, ENSG00000234832, SNAPC1, RNU2-2, ATXN7L3, GAREM2, ENSG00000217746, ATP6V1D, ENSG00000276873, SRD5A1, ENSG00000250061, SLC5A11, CT62, MARK4, LPAR6, RPPH1-2P, AL035416.1, WDFY3, ITGB1BP2, BICRA, HM13-IT1, CSGALNACT1-AS1, ACYP2, PARP8,
ENSG00000254780, HID1, ENSG00000250346, MIR663B, SFR1, SCN7A, ENSG00000214646, SGF29, CDK14, LINC00641, PUDP, FAM110A, SELENOK, DMGDH, KCTD12, ZNF34, ARVCF, FGD6, AC051619.4, RNU6-169P, ENSG00000267452, BCORL1, WRAP53, MIR6745, NOL8

Factor: KDM1A (lysine demethylase 1A)
